Organism: Homo sapiens
Source: ChEA3 tissue library, ovary
Content: genes co-expressed with the factor in samples of this tissue

Co-expressed genes (300):
IRF6 TULP4 NFIA ZNF292 RP11-90O23.1 ZNF704 PPP1CB ESR1 SUSD6 PUM1 IRF2BP2 PNRC1 HIVEP2 PATJ INO80D CD164 ZBTB20 TRBV7-9 KMT2C KMT5B POU2F1 RNF24 TBL1XR1 RCAN3 NYNRIN
TRBV27 CEP68 NEO1 SOX4 DENND11 TRAF3IP2 ZNF33A GLUL CAMK1D CACUL1 RP11-793H4.1 RPL32P26 AHNAK ZBED6 SYNE2 RSAD2 FOXO1 ADNP BAG5 RNF38 STON2 RP11-544M22.13 CRYBG1 ETV3 ATP2B4
PIM1 LPP RNF152 UBXN10 KIDINS220 PLXDC2 USP54 AFTPH FBXL4 ENPP7P5 BICRAL EHF AIMP1P1 PPP1R9A TC2N TMEM217 ARID5B HAPSTR1 TRBV5-5 BNIP3P22 TNRC6B ZFP36L2 F11R VPS13D AP000769.1
SUMO2P8 CTNND1 CREB1 UBN2 TRBV6-6 DAAM1 RP11-689E3.2 RPL7L1P2 ELF3 ZKSCAN1 TBC1D22B NUDT3 FRMD4B TOR1AIP2 UBE2H ZFX FAM110B SH3YL1 ETV6 UBXN2B OCLN ARRDC3 CUX1 PET100 PHC3
RP11-345I18.4 RP11-665C16.1 KIAA1217 RP11-577H5.5 ASH1L BTN3A1 LONP2 RC3H1 RYBP RNASE1 TRBV7-5 PGBD4P1 NTN1 PARP14 AC104058.1 SPEN RP11-277I20.2 BEND7 PTPRK EPPK1 SGPL1 C1orf198 LCOR BROX FKBP9
UBXN7 NCOA1 RP11-311B14.1 SYT11 TRAF6 CDK19 ATOSA ASXL2 RP3-509L4.3 TRBV14 STAT3 NDUFS5P1 PLEKHG1 RP11-777J24.1 ELK4 ZNF516 BMPR2 NSD1 SHOC2 SERINC5 AGO1 TRBV10-1 PAN3 TRBV11-1 MGAT4A
FMOD NIP7P3 KLF3 ZNF880 RMND5A CREBRF GPBP1L1 CXADR TRBV6-8 ST3GAL1 NAALADL2 ERBB3 TRBV26 ZC3H11A FRZB TAPBP ATRN LCP1 ABI1 MTPAP ZFP62 CHD2 TRBV6-7 TMED10 CTSB
CCDC6 TRBV22-1 PELI2 TRBV10-2 RP11-759F5.1 MAN1A1 KIF1B ARID4B ZNF148 IRF9 RP11-184J23.2 ANKRD6 PHIP HSPE1P11 ATP2B1 GRB7 RNF150 CHP1 MFAP2 RBPJ GALNT4 FGD4 TRBV7-8 RPS27P16 SERINC1
APOLD1 IFNAR1 SKIL MARF1 TRBV4-2 DDI2 TSPYL1 REST NOTCH2 NT5DC3 KCTD12 ELF1 SLCO3A1 PDCL2 TRBV6-5 RP11-157L10.1 IQCK PAIP2B HOMER2 EFCAB14 PGM2L1 RP11-629O1.3 SLX4IP SCNN1A ERV3-1
PRKCI KDM5B SCGB1D4 RO60 MACF1 CTD-2552B11.3 DTX3L GOLGB1 NHSL3 CLOCK HIVEP1 TRBV12-2 ABCA1 RP11-312B8.2 IQGAP1 LMBRD1 SFT2D2 TRBV12-1 TNKS TTC3P1 FBXO32 PTH2R TMPRSS3 TRBV21-1 LIFR
WDR48 VTCN1 STON1 RP11-330C7.3 HSPE1P13 FNBP1L RSPH3 FAM168A TRBV6-9 DIPK2A ARB2A ZNF721 WBP1L RAI2 MYLIP KIAA1671 UTRN BIRC6 KB-1562D12.2 SEC31A TRBVB CBX5 AKAP9 ZNF649 ADAR
MAP3K1 SRPK2 EIF1P1 BCL9 ST6GAL1 HLA-DMA ZBTB10 RHEX EPM2AIP1 BORCS7 RP11-903H12.5 CCDC167 TRBV6-3 FBXO21 RP11-182I10.2 TAS2R12P RP3-431P23.2 ARHGAP5 RP11-476B13.2 EEF1B2P8 RBBP5 PAFAH1B2 RASSF9 DDR1 ATG5

Transcription factor: FOXO3 (forkhead box O3)
